abnormal motor capabilities/coordination/movement
Rattus norvegicus, Rat Genome Database, Mammalian Phenotype annotations

altered ability to coordinate voluntary movement or repetitive, compulsive movements

Identifier: MP:0002066
Synonyms: neurological/behavioral: motor capabilities/coordination/movement anomalies; neurological/behavioural: motor capabilities/coordination/movement anomalies
Parent terms: is a abnormal behavior
Child terms with annotated genes: abnormal stationary movement (4); stereotypic behavior (2); abnormal motor coordination/balance (15); abnormal voluntary movement (41); abnormal involuntary movement (20); abnormal physical strength (5)

Genes whose perturbation gives this phenotype (1):
- Cyp2d4 (cytochrome P450, family 2, subfamily d, polypeptide 4): PMID:12629505

Further genes annotated to more specific terms (54):
- Pax6 (paired box 6)
- Kcnn2 (potassium calcium-activated channel subfamily N member 2)
- Hcn1 (hyperpolarization-activated cyclic nucleotide-gated potassium channel 1)
- Grk6 (G protein-coupled receptor kinase 6)
- Fmr1 (fragile X messenger ribonucleoprotein 1)
- Aph1b (aph-1 homolog B, gamma secretase subunit)
- Atp2b3 (ATPase plasma membrane Ca2+ transporting 3)
- Nr4a1 (nuclear receptor subfamily 4, group A, member 1)
- Gnal (G protein subunit alpha L)
- Oprl1 (opioid related nociceptin receptor 1)
- Slc9a6 (solute carrier family 9 member A6)
- Gla (galactosidase, alpha)
- Dmd (dystrophin)
- Reln (reelin)
- Bace1 (beta-secretase 1)
- Drd1 (dopamine receptor D1)
- Cacna1f (calcium voltage-gated channel subunit alpha1 F)
- Htt (huntingtin)
- Adgrl3 (adhesion G protein-coupled receptor L3)
- Mkx (mohawk homeobox)
- Ngly1 (N-glycanase 1)
- Ube3a (ubiquitin protein ligase E3A)
- Adcy3 (adenylate cyclase 3)
- Mecp2 (methyl CpG binding protein 2)
- Atrn (attractin)
- Nmb (neuromedin B)
- Otos (otospiralin)
- Nlgn3 (neuroligin 3)
- Ano3 (anoctamin 3)
- Myo7a (myosin VIIA)
- Gad1 (glutamate decarboxylase 1)
- Atm (ATM serine/threonine kinase)
- Slc6a4 (solute carrier family 6 member 4)
- Mc4r (melanocortin 4 receptor)
- Cntnap2 (contactin associated protein 2)
- Grm2 (glutamate metabotropic receptor 2)
- Kcnq1 (potassium voltage-gated channel subfamily Q member 1)
- Tubb4a (tubulin, beta 4A class IVa)
- Cacna1a (calcium voltage-gated channel subunit alpha1 A)
- Cplx1 (complexin 1)
- Nrg1 (neuregulin 1)
- Park7 (Parkinsonism associated deglycase)
- Cacna1c (calcium voltage-gated channel subunit alpha1 C)
- Arsb (arylsulfatase B)
- Lamp2 (lysosome associated membrane protein 2)
- Dpp4 (dipeptidylpeptidase 4)
- Galt (galactose-1-phosphate uridylyltransferase)
- Nrxn1 (neurexin 1)
- Shank2 (SH3 and multiple ankyrin repeat domains 2)
- Prkar1b (protein kinase cAMP-dependent type I regulatory subunit beta)
- Plp1 (proteolipid protein 1)
- Ghsr (growth hormone secretagogue receptor)
- Myo5a (myosin VA)
- Pink1 (PTEN induced kinase 1)
